Organism: Mus musculus
Source: Gene Ontology annotations
Aspect: biological process
Evidence codes: IEA electronic annotation; ISO sequence orthology

Genes annotated directly (1):
- Cd81 (CD81 antigen): involved in, IEA; ISO

Further genes annotated to more specific terms (4):
Laptm5, Ldlr, Lrp1, Marchf2

GO term: positive regulation of protein catabolic process in the vacuole
Any process that activates or increases the frequency, rate or extent of protein catabolic process in the vacuole.
Identifier: GO:1904352
Synonyms: up regulation of protein catabolic process in the vacuole; up-regulation of protein catabolic process in the vacuole; upregulation of protein catabolic process in the vacuole
Parent terms: is a positive regulation of protein catabolic process; is a regulation of protein catabolic process in the vacuole
Regulates: positively regulates protein catabolic process in the vacuole
Child terms with annotated genes: positive regulation of lysosomal protein catabolic process (4)
